primary hyperaldosteronism
Caenorhabditis elegans, Alliance of Genome Resources disease annotations

An adrenal gland hyperfunction disease that results in the overproduction of aldosterone by the adrenal glands.

Identifier: DOID:446
Synonyms: aldosteronism; hyperaldosteronism; primary aldosteronism
Parent terms: is a adrenal gland hyperfunction
Child terms with annotated genes: familial hyperaldosteronism (7); ACTH-independent macronodular adrenal hyperplasia (4); Bartter disease (3)
Evidence codes: IEA electronic annotation

Associated genes (14):
- srp-7 (Serpin domain-containing protein): marker via orthology, IEA based on Serpina1 (Rno)
- srp-6 (Serpin domain-containing protein): marker via orthology, IEA based on Serpina1 (Rno)
- asp-4 (Aspartic protease 4): marker via orthology, IEA based on REN (Hsa)
- asp-3 (Aspartic protease 3): marker via orthology, IEA based on REN (Hsa)
- asp-15 (Peptidase A1 domain-containing protein): marker via orthology, IEA based on REN (Hsa)
- dop-2 (Dopamine receptor 2): implicated via orthology, IEA based on Drd2 (Mmu)
- srp-8 (Serpin domain-containing protein): marker via orthology, IEA based on Serpina1 (Rno)
- asp-16 (Peptidase A1 domain-containing protein): marker via orthology, IEA based on REN (Hsa)
- asp-17 (Aspartic protease 17): marker via orthology, IEA based on REN (Hsa)
- asp-7 (Peptidase A1 domain-containing protein): marker via orthology, IEA based on REN (Hsa)
- asp-1 (Aspartic protease 1): marker via orthology, IEA based on REN (Hsa)
- asp-12 (Peptidase A1 domain-containing protein): marker via orthology, IEA based on REN (Hsa)
- asp-18 (Peptidase A1 domain-containing protein): marker via orthology, IEA based on REN (Hsa)
- asp-5 (Peptidase A1 domain-containing protein): marker via orthology, IEA based on REN (Hsa)

Further genes annotated to more specific terms (12):
cca-1, clh-2, clh-4, spr-5, irk-3, irk-2, gsa-1, lsd-1, nkcc-1, T28F4.4, irk-1, clh-3
